Transcription factor: ZFPM1 (zinc finger protein, FOG family member 1)
Species: Homo sapiens
Database: ChEA3 tissue library, ovary
Content: genes co-expressed with the factor in samples of this tissue

Co-expressed genes (300):
CAPN15, NME3, UBALD1, ZGPAT, ABHD17A, MAP3K11, FAM174C, AMH, NPDC1, MBD3, PPP6R1, E2F1, REXO1, CD320, FAM234A, ATP5F1D, LMF2, MEX3D, SCAP, EPN1, GAS2L1, TMEM259, TAF6L, RNASE10, FZR1,
CACTIN, SELENOO, HDAC10, CHPF, DPP7, ANTKMT, REG4, TPRN, TRADD, LYSMD4, RNF126, TP53I13, TEDC1, SIX5, HAGHL, IKBKG, C15orf40, SIRT6, CAPN10, FBXW5, TMEM191B, COMTD1, A4GALT, B3GAT3, OGFOD3,
CPLX1, ADAT3, RP11-274B21.3, TAF1C, DGKQ, CITED4, XRCC3, SF3A2, PCSK1N, LTO1, HES4, NAA10, ANAPC2, DOT1L, ALDH16A1, PHLDB3, METRNL, TMEM161A, RP11-192H23.4, STUB1, GPR137, DLGAP4, DMPK, ARFGAP1, PPAN,
RP11-350O14.18, SLX1A, INPP5E, ACAP3, TELO2, ZNHIT2, ENDOV, CTRB2, AP1B1, DAPK3, MZT2B, TRIM56, TBC1D22A, TGFBR3L, SKOR1, CLCN7, FBXL15, RP11-30M20.1, C1orf159, DAGLA, LRRC26, CORO7, UBE2QL1, SLC19A1, PPP1R26P4,
BCAR1, CCM2, DUSP9, PNPLA2, ADAMTS13, TPT1P12, NACC1, TMEM238, CTDSP1, TCIRG1, POLR2J4, CSK, ARID5A, DUX4L34, FAM186B, TTLL12, AMDHD2, CAMK2B, RP11-12M9.3, DOCK8-AS1, MIB2, CTU1, CEP131, TRABD, TCEA1P3,
PRSS57, DDX41, FAM229A, GTPBP6, LONP1, BHLHA9, LZTR1, TMEM74B, BBLN, NLK, TIMM13, OGFR, FAM222A, MICALL2, SDHAF1, METTL26, FCER2, SLC38A9, ABCD1P4, RP11-261C10.7, CTD-2139B15.1, LMAN1L, AC002985.3, CDH26, CCN5,
FBXO46, HSFX2, RNH1, FAAP20, RP11-545A16.3, SSNA1, CHRNA3, PRR22, RP11-356O24.1, SART1, TCEA2, SCYL1, NCOR2, RABEP2, SLC25A1P3, TPGS1, C11orf86, IDUA, CTBP1, LRFN4, MAPK8IP2, CTD-2550O8.7, GET4, NEU2, MINK1,
KCNK16, PRR7, MED16, AC079781.8, EIF4BP8, OR8A2P, CYP46A4P, IPPKP1, RP11-640N20.6, DNM1P30, RP11-349A22.2, RP11-96L14.8, RP11-497J7.2, PIGQ, BHLHE23, RP11-298C3.2, GRK2, RP11-475I24.7, AC020983.5, MLST8, MCRIP2, HSPB9, ARHGAP36, PES1P1, SPMIP9,
RPS4XP4, RP1-20N18.4, OR4K3, RP11-440I14.4, RP11-528A10.1, IGSF21, GS1-388B5.4, KRT19P3, AC017104.4, FBXO2, OR11Q1P, CSNK1G2, ANKRD54P1, ASS1P4, SLC25A44, GS1-590J6.2, RABEPKP1, ADAMTS7, OPN1MW, RTEL1-TNFRSF6B, VPS51, MTCYBP11, OR5L1, ULK1, LPAR5,
DYNC2I2, AC125238.3, PSMC1P6, SAC3D1, RAB15, STUM, TSGA10IP, RP11-529H20.3, RP11-74E24.2, H2BC16P, SH2B2, KLF16, PRR23A, RP4-614C10.5, TNK2, BCAR1P2, MTCO1P54, ARFRP1, GLI4, CD276, RP11-434I12.5, ENDOG, TSPY5P, NKX2-5, DGKZ,
PDF, GRIN1, ARL2BPP3, RP11-403B2.3, ADCK5, RABL6, D2HGDH, SH3GL1, MIGA2, ABC7-481722F1.1, WDR18, OR6N1, BOK, STX10, TESK1, NPEPL1, ERICH4, RPL26P19, IRX1P1, PPP1R9B, BCAT2, DNPH1, CACNG2, PPFIBP2, RAB40C,
RBPMS2P1, DVL1, RP11-345J4.3, HEXD, BTBD2, DDX54, KMT2B, SH3TC1, METRN, TSR3, FKBP4P7, FLYWCH1, INF2, FAM193B, TMEM201, CALHM2, BBS5, RP11-1166P10.6, IQCE, BRINP1, RCC2P5, GMPPB, YBX1P4, AMZ2P1, HR
